GO term: U5 snRNA binding
Species: Arabidopsis thaliana
Database: Gene Ontology annotations
Description: Binding to a U5 small nuclear RNA (U5 snRNA).
Identifier: GO:0030623
Parent terms: is a snRNA binding
Aspect: molecular function
Evidence codes: IBA biological aspect of ancestor; IDA direct assay; IEA electronic annotation

Genes annotated directly (5):
- AT5G25230 (Ribosomal protein S5/Elongation factor G/III/V family protein): enables, IBA
- AT4G38780 (pre-mRNA-processing-splicing factor-like protein): enables, IEA
- MEE5 (Ribosomal protein S5/Elongation factor G/III/V family protein): enables, IBA
- AT1G01940 (Cyclophilin-like peptidyl-prolyl cis-trans isomerase family protein): enables, IDA PMID:35262729
- SUS2: enables, IEA
